Organism: Caenorhabditis briggsae
Source: WormBase anatomy annotations

Genes expressed here (2):
- Cbr-cft-1 (Protein CBR-CFT-1): WBPaper00028961
- Cbr-pgp-3 (Protein CBR-PGP-3): WBPaper00028961

Structure: excretory canal
Four processes  (canals) of the excretory canal cell each contain a central collecting lumen which feeds to a central lumenal canal in the cell body;  the central canal forms a specialized membrane to release fluids into the excretory duct.  These five canals form a continuous H-shaped channel which extends almost the full length of the body, generally in contact with the lateral hypodermis and the pseudocoelom.
Identifier: WBbt:0005775
Parent terms: is a extracellular component; part of excretory cell
